GO term: vascular endothelial growth factor binding
Species: Xenopus tropicalis
Database: Gene Ontology annotations
Description: Binding to a vascular endothelial growth factor.
Identifier: GO:0038085
Synonyms: VEGF binding
Parent terms: is a growth factor binding
Aspect: molecular function
Evidence codes: IBA biological aspect of ancestor

Genes annotated directly (1):
- nrp1 (neuropilin 1): enables, IBA
